# KMS21BM

Organism: Homo sapiens
Source: Harmonizome dataset CCLE Cell Line Gene CNV Profiles
Set type: cell line
Association: gene-cell line associations by copy number variation of gene across cell lines
Measurement: copy number variation by microarray

cell line derived from haematopoietic_and_lymphoid_tissue (Cancer Cell Line Encyclopedia)

High copy number (1283):
NLN H2AZ1 LOC256880 DDIT4L EMCN LINC01216 CYP4Z2P CYP4B1 ATPAF1 TEX38 EFCAB14-AS1 EFCAB14 C4orf33 DNAJB14 MTTP DAPP1 LAMTOR3 ADH7 TRMT10A C4orf17 ATP2A3 P2RX1 CISD2 UBE2D3 BDH2
SLC9B1 SLC9B2 PSMB6 PLD2 GLTPD2 PPP3CA-DT CENPE PPP3CA VMO1 FAAHP1 TACR3 ZMYND15 IL2 ADAD1 ANKRD50 HSPA4L PLK4 SLC25A31 GIMD1 AIMP1 TBCK KNCN MKNK1-AS1 DMBX1 MKNK1
MOB3C ADH1B ADH1A PCNAP1 ADH6 INTU CYB5D2 OR2T29 PRDM5 TNIP3 MYOZ2 CAMKK1 NCBP3 UBE2G1 ZZEF1 TM4SF5 NFKB1 SYNPO2 MANBA KLHL27 FGF2 C17orf107 CHRNE GP1BA PFN1
RNF167 SLC25A11 NUDT6 ADH1C MINK1 SLC39A8 ANKFY1 MED11 TRAM1L1 ARRB2 PELP1 CXCL16 NSUN4 FAAH TSPAN1 LURAP1 POMGNT1 SNHG8 SNORA24 PGRMC2 ABHD18 LARP1B PRSS12 SMTNL2 OR2T34
SPNS3 ARHGEF38-IT1 ARSJ IL21 CETN4P BBS12 PPA2 BLTP1 PAPSS1 DKK2 HAPLN2 IQGAP3 TTC24 NAXE GPATCH4 SEC24B-AS1 SGMS2 CFI PLA2G12A GAR1 CASP6 RRH LRIT3 METTL14 CEP170P1
MCUB SMIM43 ANXA5 PP12613 CCNA2 EXOSC9 BBS7 TRPC3 SEC24D CYP2U1 LEF1-AS1 HADH TSACC PMF1 BGLAP PMF1-BGLAP PAQR6 CCT3 SCARNA4 VHLL SMG5 GLMP TMEM79 SLC25A44 SEMA4A
SNORA80E RIT1 SYT11 KHDC4 RXFP4 RAB25 LAMTOR2 MEX3A ADH4 LOC100507053 GON4L LEF1 TET2 MYBBP1A NDNF GGT6 LINC01061 ARLN MAD2L1 USP53 FABP2 SPNS2 MIR1973 LOC645513 CXXC4
MSTO1 FAT4 MIR2054 MAP9 NPY2R TDO2 ASIC5 GUCY1B1 LINC01091 NES BCAN UQCRH LRRC41 RAD54L MFSD8 LRAT FGG FGA FGB RBM46 DCHS2 PITX2 ENPEP MIR1243 INTS12
GSTCD NPNT ARHGEF38 ANXA2P1 MND1 EGF TRIM2 FHDC1 ELOVL6 GUCY1A1 PCDH10 MEF2D SSR2 UBQLN4 ARHGEF2 SFRP2 RNF175 TLR2 MAST2 TMEM131L SEC24B SPRY1 POU4F2 NEUROG2 MIR302D
MIR302A MIR302B MIR302C MIR367 ZGRF1 LARP7 PRSS48 FHIP1A MMAA C4orf51 LSM6 LINC01095 ZNF827 SLC10A7 OSTC ETNPPL RPL34 MAB21L2 COL25A1 MIR9-1HG MIR9-1 RHBG LMNA LOC100506122 JADE1
ALOX15 TIGD4 PDE5A ARFIP1 TMEM154 MIR3140 ASH1L-AS1 GATB CTSO DUX4L7 PABPC4L UGT8 MIR577 NDST4 PLRG1 NEK1 TLL1 SPMIP2 FNIP2 MIR3688-1 MIR3688-2 RAPGEF2 DEFA3 PCDH18 FAM241A
BANK1 TTC29 MIR548T TIFA AP1AR ALPK1 SNORD73A SH3D19 ABCE1 RPL34-DT ANAPC10 OTUD4 AADAT MFAP3L LOC100506085 CLCN3 HPF1 HSP90AA6P TBC1D9 MIR4453HG MIR4453 SPOCK3 ANK2 SCOC-AS1 SCOC
CLGN SMAD1 CAMK2D NDST3 RAB33B SETD7 PALLD MGST2 GASK1B ASH1L LOC340017 ADH5 C4orf46 ETFDH PPID TMEM144 DEFT1P2 DEFT1P IL15 EDNRA TMEM184C RNU6-34P RNU6-33P FBXW7 RPS3A
ANXA10 DDX60L ELMOD2 UCP1 SMIM31 GK3 MSMO1 MIR578 TRIM61 TRIM60 TMEM192 FAM218A RAP1GDS1 SLC7A11 LINC00499 MGARP NDUFC1 CBR4 MIR4799 SH3RF1 NAA15 METAP1 EIF4E MIR3684 PSG2
QRFPR NOCT NBEAP1 GRIA2 SCLT1 DCLK2 DEFA1B DEFA1 DDX60 STPG2 NOAZFP RNF150 HHIP HHIP-AS1 PANX1 APELA ELF2 GUSBP5 TMA16 NPY1R NPY5R TKTL2 SMARCA5 LINC00616 PRMT9
FREM3 RXFP1 GLRB SLC7A11-AS1 CWC27 AFG2A USP38 PLXNA1 TSPAN5 MIR548G KLHL2 ANP32CP GOLGA8IP NAF1 ABTB1 PODXL2 CPE MCM2 TPRA1 SEC61A1 ARHGAP10 GYPB MAML3 EEFSEC GYPE
STK38 INPP4B TMPRSS11F MGLL RUVBL1 SRSF3 MIR3925 REXO2 NXPE4 NXPE1 KBTBD12 CDKN1A NUDT14 ANGPTL1 TOR3A FAM20B CFHR5 OR2T11 RBM7 NXPE2 RALGPS2 MARCHF1 GYPA BTBD6 GOLGA8EP
RAB44 UNC13C OR8B4 PDGFC JAG2 LOC100506990 MIR100 MIRLET7A2 CFHR2 OR8D4 OR6X1 OR4D5 OR6T1 OR6M1 TMEM225 OR10S1 OR8B2 OR8B3 OR8D2 OR10G7 OR10G4 OR10G9 OR10G8 OR8G5 OR8G1
OR8D1 OR8B8 VWA5A PACS2 CRIP1 CRIP2 TEDC1 MTA1 ABL2 PPIL1 PI16 C6orf89 CPNE5 MTCH1 FYRD1 PANX3 HERC2P7 BRF1 CCDC167 CMTR1 TBC1D22B SPA17 SIAE BLID HSD11B1
G0S2 UTP25 MIR4260 NOX5 NNMT C11orf71 WWC2 TBCEL PIM1 USP2-AS1 OR8B12 C1QTNF5 RNF26 MFRP USP2 THY1 MCAM OR8A1 NECTIN1 TEX22 HTR3A MIR125B1 MIR100HG FGD2 OR2T10
APOA5 MIR4462 MDGA1 PLXNA2 RNF8 ZBTB16 TRAF3IP3 C1orf74 IRF6 MIR4493 CAMK1G BSX LOC341056 HSPA8 CLMP RPS10P7 LAMB3 TMPRSS5 CLDN25 GRAMD1B ZW10 CR2 TAF5L URB2 ABCB10
DYRK3 MAPKAPK2 IL10 IL20 IL19 DISC2 CD55 IL24 GAB1 HYLS1 PUS3 DDX25 PATE4 STT3A BACE1-AS BACE1 ACRV1 PATE1 PATE2 CHEK1 EI24 FEZ1 PATE3 MAP10 HTR3B
NTPCR SIK3-IT1 CEP164 CR1L OR8G2P RNF214 PCSK7 TAGLN LOC100652768 SIDT2 SORL1 CR1 CDON APOA4 MIR29C MIR29B2 LOC148696 APOC3 APOA1 BUD13 ZPR1 SIPA1L2 LOC649352 CD34 TMEM217
TMEM121 ZNF281 EGLN1 TSNAX JHY CSRP1 RASSF5 USP28 ZNF202 TMPRSS13 SCN3B UBASH3B FXYD6 FXYD2 FXYD6-FXYD2 YWHAH YWHAH-AS1 NLRX1 ABCG4 NHERF4 FMN2 DRC12 VPS11 HMBS H2AX
C2CD2L HINFP DPAGT1 HYOU1 CCNQP1 SLC37A4 CBL LINC00862 SLC5A4 RFPL2 PFKFB2 YOD1 C4BPA C4BPB FCAMR FCMR PIGR C1orf116 SENCR ACTA1 NUP133 H3-3A FLI1 KCNJ1 KCNJ5-AS1
SPHAR CD46 KCNJ5 TP53AIP1 RNF187 ARHGAP32 NR5A2 MIR1231 MIR5191 H3C13 ESAM VSIG2 FCGR1A MSANTD2 ROBO3 ROBO4 DDX59 KIF14 EXOC8 SPRTN RPUSD4 GSEC SIRAL1 SRPRA FOXRED1
TIRAP DCPS DSCAML1 MIR4492 UPK2 CXCR5 BCL9L H2BC20P NRGN TMEM218 HEPN1 HEPACAM H2BC26 H2AC25 MIR4666A CCDC15 FSTL5 MIR4301 AP1B1P1 RAB4A PLET1 PTS ANKK1 SLC5A1 DRD2
UBE2T DDX6 SERTAD4-AS1 SERTAD4 SNRPD2P2 SYT14 ELF3 LINC00582 TEX12 IL18 BCO2 SDHD TIMM8B TREH PHLDA3 PHLDB1 FBXO7 TIMM17A BARX2 LMOD1 TIMP3 SDE2 LEFTY2 CCSER1 TTC12
NCAM1-AS1 GPR37L1 DRG1 MAP3K21 EIF4ENIF1 TMEM63A ACBD3 SNX19 KIRREL3-AS2 TNNT2 LAD1 CRTAM TNNI1 MIXL1 GRIK4 RFPL3S RFPL3 RTCB LOC339666 BPIFC TRIM29 NAV1 MIR4427 KCNK1 SC5D
EIF2D OR2T27 SLC45A3 TTC13 ARV1 MIR1182 FAM89A FSAF1 GNPAT LOC149373 SHISA4 IPO9 MIR3656 TRAPPC4 RPS25 LINC00900 RPL23AP64 FDXACB1 IGSF9B MIR4697 CFAP68 TRIM17 H3-4 TRIM11 PKNOX2
LEMD1-AS1 SLC60A1 PIK3IP1 PATZ1 MIR135B PGBD5 CDK18 LEMD1 LOC284578 DUSP5P1 RUMY1 MIR205HG MIR205 RHOU PIH1D2 DLAT KDM5B CYB5R1 PCAT6 ADIPOR1 ELK4 LOC284581 SLC26A9 WNT9A MIR5008
GJC2 PRSS38 IBA57 GUK1 JMJD4 ZNF847P LOC100130093 C1orf35 MIR3620 MRPL55 WNT3A ARF1 SNAP47 PM20D1 NCAM1 RAB29 SRP9 SLC41A1 ZNF678 RNPEP NUCKS1 PISD IGFN1 TMEM9 NKAPD1
NFRKB TMEM45B TECTA ST3GAL4 IKBKE LEFTY1 PYCR2 CRYAB FAM163A C11orf52 DIXDC1 CEP350 HSPB2-C11orf52 HSPB2 TOR1AIP2 TOR1AIP1 PTPRVP PTPN7 ARL8A CFHR4 ADAMTS15 MIR3167 KIRREL3-AS3 STUM ADORA1
APLP2 MYOG LPGAT1 PPFIA4 KCNH1 PARP1 LIN9 ST14 PCNX2 BTG2 BTG2-DT CHIT1 CHI3L1 RGSL1 LINC00272 GLUL PSEN2 TEDDM1 CAPN9 NPHS2 CTSE IFT46 TDRD5 ARCN1 MIR4742
CNIH3 PAFAH1B2 AVPR1B TRIM67 PRDM10-DT RD3 LINC00467 TRAF5 NEK2 SLC30A1 RCOR3 OR14I1 LOC649133 PRR14L GALNT2 TLCD5 AGT POU2F3 SLC37A2 ZNF692 ZNF672 MIR3124 SH3BP5L DEPDC5 PGBD2
SLC35F3 SFI1 PPP1R12B LOC148709 MGAT4EP RABIF LRRN2 CADM1 ADAMTS8 ZBTB44 FBXO28 COG2 TMPRSS11E TLR5 CCDC185 ASCL5 CACNA1S SUSD4 SRGAP2 TP53BP2 H2BC21 H2AC21 H2AC20 TMEM183A MPZL3
PKP1 MPZL2 SCN2B JAML CD3E NSL1 SCN4B TATDN3 FLVCR1-DT FLVCR1 ANGEL2 VASH2 ZNF648 ZBED6 SOX13 FMOD SPATA19 OPTC DISP1 PRELP RNASEL LAX1 COQ8A GREM2 LOC284648
RGS16 ETNK2 REN RGS8 SIK3 TMPRSS4 C1orf198 PRDM10 CDC42BPA SNORA77 LINC00260 MIR4671 B3GAT1 B3GAT1-DT WDR26 CNIH4 ATP2B4 MIR4764 CAPN8 IL10RA MIR34C MIR34B BTG4 MIR320B2 RNF185
FLJ23867 LHX4-AS1 QSOX1 MIR3928 LHX4 LOC100128239 THYN1 ACAD8 JAM3 NCAPD3 POU2AF2 LGR6 LYPD8 TEX35 MIR4424 C1orf220 CD3D TMEM81 DEGS1 KLHL12 LBR KIF21B LINC00628 CCSAP ITPKB
PLA2G3 INPP5J RCSD1 BATF3 NENF SNORA16B GARIN4 MPZL1 SV2A BOLA1 MIR3121 CNTN2 INTS7 NUAK2 NFASC MIR3122 KISS1 GOLT1A MYBPH OAF KLHDC8A DSTYK LINC00303 SNRPE STYXL2
ZC3H11A GPA33 MAEL PACC1 SMIM35 LOC100132078 POGK TADA1 FMO9P KIRREL3 ALG9 LARGE-AS1 KIAA1614 NVL CD3G UBE4A ATP5MG CAPN2 MPC2 CENATAC LINC00538 PROX1 SMYD2 RPS6KC1 LAYN
HOATZ VPS26B BRINP2 STX6 LINC01699 MR1 PPP2R1B DHX9 IER5 HLX MTARC1 RBBP5 SYN3 TMCC2 SELENOM ILDR2 INAVA GPR25 ATF3 MDM4 PIK3C2B PPP1R15B MIR664A SNORA36B RAB3GAP2
AURKAP1 NPL DTL MIR215 MIR194-1 IARS2 OBSCN PPP2R5A SHCBP1L TTC36 TMEM25 POU2AF1 MIR4491 HHAT CAMSAP2 CREG1 POU2F1 CACNA1E MIR488 CD247 RGS2 PAPPA2 RGS13 FOXR1 RGS1
HHIPL2 TAF1A ENAH RASAL2-AS1 LOC730102 GLB1L3 GPR161 LOC100131626 TIPRL SFT2D2 ARHGEF12 LINC02817 DCAF6 PTGS2 PLA2G4A C1orf115 LIMK2 DUSP10 SIK2 COA6 CENPF MARK1 LAMC2 BPNT1 SLC30A10
EPRS1 RNU5F-1 MTARC2 BROX FAM177B MIA3 AIDA DESI2 ZBTB18 MIR557 LOC100505918 XCL2 XCL1 EDEM3 MIR1278 ATP1B1 GLRX2 TARBP1 MIR3123 TBX19 ANKRD36BP1 LAMC1 ACBD6 ADCY10 SEC16B
ASTN1 ODR4 OCLM PDC RPS7P5 LINC01347 MIR1537 MAP1LC3C ADSS2 KIAA0040 LINC01354 ZP4 MIR924HG LOC100130331 POU2AF3 MIR3658 RO60 UCHL5 LYPLAL1 FH GGPS1 COLCA1 KCTD3 XPR1 RGS18
RGS21 B3GALNT2 TBCE TPR PRG4 IVNS1ABP GS1-279B7.1 BRINP3 C1orf21 RC3H1 RHEX CFHR3 SPATA45 EXO1 GPR52 ERO1B NID1 GPR137B MRPS14 MIR4677 CACYBP TNN TSEN15 COLGALT2 SMG7
SMG7-AS1 NCF2 APOBEC4 ARPC5 LYPLAL1-AS1 PTPN14 TMCO1 SPMIP3 CATSPERE SERPINC1 TGFB2-AS1 MIR548AV GNG4 GPATCH2 LGALS8-AS1 RNF2 LINC00626 HSD17B7 CCDC190 PLD5 RASAL2 SCARNA3 DPT HMCN1 ETS1
LINC01139 NMNAT2 MIR921 FAM78B OR6K6 OR6N1 NIBAN1 SLC19A2 CCDC181 BLZF1 OR6K2 OR6N2 OR6K3 LOC653513 PFN1P2 OR10Z1 MNDA SPTA1 LYST COP1 DNAH14 CHML OPN3 TGFB2 LINC00210
METTL18 HEATR1 SCYL3 WDR64 LOC440700 MGST3 ALDH9A1 SNORD47 SNORD44 SNORD81 SNORD80 ZBTB37 GAS5 SNORD77 SNORD74 SNORD75 SNORD78 SNORD79 SNORD76 GAS5-AS1 RRP15 KMO SRGAP2B LOC100505795 TNFSF4
LOC100506023 TNFSF18 RGS4 CHRM3 KMT2A HNRNPU COX20 KIF26B PLEKHA6 MTR C22orf42 OR6Y1 OR10X1 OR6P1 ACTN2 METTL13 DDR2 LOC339529 VAMP4 MYOC DRC8 F5 SELP FIRRM SELL
RXRG EDARADD AXDND1 NTMT2 MIR3119-1 MIR3119-2 LMX1A NR3C2

Low copy number (773):
GTPBP6, HEATR3, CNEP1R1, PPP2R3B, LINC00685, SMARCB1, ANGPT1, PLCXD1, CDC45, CCND2, SHOX, PPP1CC, HVCN1, TCTN1, ANAPC7, ARPC3, RAD9B, PPTC7, ATP2A2, GPN3, VPS29, FAM216A, IFT81, ANKRD13A, C12orf76,
MC3R, STX16, NPEPL1, STX16-NPEPL1, RAB22A, PPP4R1L, CIMIP1, EDN3, NELFCD, GNAS, MIR296, MIR298, GNAS-AS1, LOC100506384, CTSZ, ATP5F1E, PPP1R3D, FAM217B, ZNF831, SYCP2, PFDN4, APCDD1L, ZBP1, MIR650, MRPL50,
ALDOB, ZNF189, BAAT, TFAP2C, SPO11, RBM38, MTRNR2L3, CTCFL, TTTY18, TTTY19, FAM209A, GCNT7, FAM209B, RTF2, CSTF1, CASS4, AURKA, MIMS2, HIRA, PMEPA1, POM121L4P, CTDSPL, RAE1, TUBB1, MEI1,
TENT4B, AHR, CCDC63, MIR4532, SLMO2-ATP5E, PRELID3B, LKAAEAR1, RGS19, TCEA2, SOX18, C20orf204, NPBWR2, PSMA7, SLCO4A1-AS1, PPDPF, OGFR, MRGBP, SLCO4A1, PTK6, SRMS, FNDC11, MIR941-2, MIR941-3, DPH3P1, MIR133A2,
MIR941-1, MIR941-4, COL9A3, TCFL5, MIR647, UCKL1, MIR1914, PRPF6, ZNF512B, UCKL1-AS1, SAMD10, HELZ2, ABHD16B, TPD52L2, MIR1257, HRH3, TNFRSF6B, ZGPAT, STMN3, MIR4758, MIR4533, MIR646HG, SLC2A4RG, LIME1, RPS21,
ADRM1, RBBP8NL, CABLES2, OPRL1, CDH26, LAMA5, VAPB, RTEL1-TNFRSF6B, RTEL1, CBLN4, DOK5, PCK1, BMP7, TMEM191A, TRABD, SELENOO, CD44, LINC00895, CLDN5, RNF169, NEU3, SPCS2, OSBPL2, CHD6, PCMTD2,
MIR4325, SLC17A9, GID8, BHLHE23, MIR3196, NKAIN4, LINC01056, YTHDF1, CHRNA4, LINC00029, BIRC7, MIR124-3, FLJ16779, EEF1A2, COL20A1, ARFGAP1, MIR4326, LSM14B, MTG2, ARFRP1, MIR4761, SEPT5-GP1BB, SEPTIN5, GP1BB, DNAJC5,
APCDD1L-DT, LINC00659, CYP24A1, LOC63930, SLC25A33, XRRA1, MUC4, DDT, DDTL, CACNA1C-IT3, CACNA1C-AS4, LRP2, KCNQ2, DIDO1, CRMA, MIR1-1, ARHGAP6, TBX1, GUCD1, SNRPD3, TTTY22, TSSK2, ESS2, POM121L9P, KLHL22,
DGCR6L, MIR1286, RTN4R, FBXW4P1, UFD1, TMEM44-AS1, SNORD125, MIR3653, ANGPT4, AP1B1, LOC100507424, RHNO1, CACNA1C-AS1, TULP3, LOC283440, ITFG2, FKBP4, NRIP2, FOXM1, RBMY2FP, TTTY5, DCP1B, LINC00940, GNB1L, MAP7,
RTL10, ABCC4, DGCR11, SS18L1, MIR1-1HG, GATA5, CTBP2, COMT, ARMS2, NSMCE4A, MIR3941, PLEKHA1, BMS1P20, ATE1, PNLIP, PNLIPRP2, PNLIPRP1, SPMIP5, PNLIPRP3, CCDC172, VAX1, MIR3663, NANOS1, MIR3649, FAM204A,
PRLHR, TIAL1, FBXL14, BAG3, INPP5F, MIR4682, MCMBP, POM121L10P, TOP1P2, PIWIL3, BCRP3, SNORA19, LRRC75B, GGT1, LHFPL7, EMX2, CRYBB3, EMX2OS, CCDC157, KIAA1656, SEC14L2, RNF215, MTFP1, GSC2, SF3A1,
OSM, CASTOR1, TBC1D10A, LIF, UQCR10, ASCC2, PDZD8, ZMAT5, ADORA2A, LOC100128531, EIF3A, MTMR3, LINC00942, SUSD2, SMTN, GGT5, ZNF74, C22orf39, MRPL40, ZDHHC8BP, CES5AP1, PRODH, TMEM44, GPAM, RAD52,
ZDHHC6, GSTT2B, RHBDD3, DGCR5, MIR185, TRPV1, DRICH1, CHCHD10, ZNF70, MMP11, C22orf15, VPREB3, BTBD16, ENO4, HSPA12A, SLC35E4, SDC4P, SEC14L4, TCN2, PES1, SEC14L3, SEC14L6, MIR3200, C10orf88, FAM24A,
LOC399815, FAM24B, DMBT1L1, MIR2110, TDRD1, ADRB1, NHLRC2, PLEKHS1, DCLRE1A, MIR4483, CASP7, PRDX3, RAB11FIP2, SEC23IP, TEX36-AS1, SGSM1, MMP21, LOC283038, TEX36, FLJ37035, EDRF1, UROS, MORC2-AS1, MORC2, BCCIP,
MIR4484, TUG1, SLC38A1, TACC2, NIPSNAP1, HORMAD2, CABP7, NEFH, MN1, PSTK, IKZF5, KDM5A, SCARF2, TOP3B, IGLL1, RSPH14, GNAZ, ZNF705A, VPREB1, SPSB2, IFFO1, GAPDH, SCARNA10, NCAPD2, MRPL51,
C12orf57, ATN1, VAMP1, MIR141, MIR200C, CD27, CD27-AS1, PTPN6, TAPBPL, RPL13P5, DSTNP2, ENO2, PHB2, SCARNA12, EMG1, DGCR2, SLC35F1, MIR3199-1, MIR3199-2, PITPNB, TTC28-AS1, RASL10A, GAS2L1, HPS4, SRRD,
ASPHD2, TFIP11, EMID1, PHACTR3, EWSR1, NANOGNB, NANOG, RBP5, CD163, CLSTN3, C1R, C1RL, C1RL-AS1, LPCAT3, C1S, PEX5, ACSM4, APOBEC1, GDF3, DPPA3, CLEC4C, LRTM2, CD163L1, AMPH, LOC284865,
LINC00896, ZDHHC8, LOC388849, RANBP1, TRMT2A, MIR3618, PPM1F, TXNRD2, RGL4, ADIPOR2, TRUB1, FHIP2A, SHTN1, KCNK18, DUSP18, GAL3ST1, OSBP2, CUZD1, C10orf120, FAM24B-CUZD1, HABP2, SFXN4, MIR4681, DPYD, DENND10,
CACUL1, UPB1, DHX32, XBP1, HIC2, CCDC117, LRRC23, THOC5, CHEK2, MIR4296, HMX2, BUB3, HSCB, KIAA1671, NCBP2, NCBP2AS2, C3AR1, FOXJ2, CLEC4A, POU5F1P3, NECAP1, CCDC77, SLC6A13, GUSBP11, VWA2,
MED15, FAM66C, YPEL1, FAM90A1, FAM86FP, PTMS, ING4, LAG3, PIANP, ACRBP, CD4, LPAR5, CHD4, SCARNA11, NOP2, MLF2, TPI1, PLEKHG6, TNFRSF1A, SCNN1A, MIR548J, ACSL5, SLC18A2, CRYBA4, CRYBB1,
ZNRF3-AS1, C22orf31, CEP192, SNTG2, NCK2, MIR1306, OAT, ABRAXAS2, GPR26, MIR301B, MIR130B, LRRC74BNL, P2RX6, P2RX6P, SLC7A4, WDR11, SERPIND1, GFRA1, NRAP, WDR11-DT, IGLL5, MIR4295, HAR1B, HAR1A, TMEM191C,
SLC2A3, CRKL, ACADSB, CLEC6A, TTTY20, TSPY8, TSPY1, NTNG1, ZNF384, P3H3, GNB3, GPR162, USP5, CDCA3, TECTB, FRG2B, CRYBB2, INSYN2A, DGCR8, NKX1-2, ZRANB1, EEF1AKMT2, FAM53B, CLRN3, CHST15,
MFAP5, AICDA, LRRC74B, AIFM3, FAM197Y2, FAM197Y5, SNAP29, NTSR1, CLEC4E, CLEC4D, NPS, HMX3, CYP2E1, PARP11, LTBR, COPS7A, FOXI2, ARVCF, KIF18A, TANGO2, MKI67, M6PR, PHC1, SDF2L1, RIMKLB,
THAP7-AS1, PRMT8, LINC00612, PI4KA, CCDC186, SLC25A1, MYT1, FGFR2, RAB36, PEX26, TUBA8, RFPL1S, RFPL1, KCNA1, KCNA5, TIGAR, ZNRF3, MIAT, LINC00937, GRK3, CD9, CPXM2, THAP7, LZTR1, PDXDC1,
AFAP1L2, WNT5B, AFF2, CTAGE7P, MIR4297, GLRX3, ZNF511, TUBGCP2, FANK1, SPRN, ECHS1, MIR3944, CALY, PRAP1, FUOM, MIR4756, SPECC1L, FERRY3, RAD51AP1, KCNA6, DYRK4, FGF23, NDUFA9, GALNT8, FGF6,
TCF7L2, IGLL3P, VRK1, YDJC, TPST2, UBE2L3, SEZ6L, GUCY2GP, PTPRE, LINC01168, NKX6-2, KLRG1, MIR223, RGS10, A2ML1, EBF3, C10orf143, LINC02870, PWWP2B, ADAM8, SCART1, MIF, SLC2A11, MIF-AS1, RAF1,
DERL3, MIR648, FLJ41941, VTI1A, BNIP3, LINC01164, PPP2R2D, LOC574538, AKAP3, BNC2, MIR378C, TSPY3, TSPY4, PI4KAP2, PI4KAP1, TMEM191B, RIMBP3, KREMEN1, CECR2, ATP6V1E1, HTRA1, PUS7, LRRC27, ADGRA1, CRYBB2P1,
CRACR2A, ABLIM1, MIR3198-1, TAF4, CLTCL1, CABIN1, LHPP, NTF3, PPIL2, EIF5AL1, NDE1, MYH11, TSPAN9, CCDC116, METTL9, C10orf90, MICAL3, BID, ADORA2A-AS1, SLC2A14, TEAD4, MIR202, VENTX, KNDC1, UTF1,
SIGLEC14, DPYSL4, LINC00645, SEPTIN14P20, MAPK1, CASC2, PAOX, GMEB2, B4GALNT3, ANKRD62P1-PARP4P3, VWF, ANO2, MYO18B, NINJ2, USP18, TNKS, BCL2L13, VSIG4, MGMT, PLPP4, ATRNL1, CACNA2D4, ANO6, HSFY1P1, GSTT4,
CDH4, ZFP14, CECR3, CCT8L2, NF2, GRK5, HDHD5-AS1, TMEM121B, ACOT1, TPO, ERCC3, MAP3K2, JAKMIP3, STK32C, TTC28, CNBD1, CACNA1H, ADA2, IL17RA, CECR7, LCE3B, SLC6A12, DGCR6, SLC2A9, HDHD5,
MAMDC2, ERC1, ZBTB46, INPP5A, GAB4, ERICH1, TSPY2, LY6D, TPTEP1, BCR, LRMDA, TCERG1L, CFAP46, PRKY, AMELY, SNX29P1, TBL1Y, SLC9A9, RRN3P3, SH3GL2, LYNX1, XKR3, TTTY16
